Organism: Homo sapiens
Source: Enrichr library Cancer Cell Line Encyclopedia
Set type: genes highly expressed in a cancer cell line relative to other lines
Resource: https://portals.broadinstitute.org/ccle/home

Genes (93):
- AADAC (arylacetamide deacetylase)
- ACTL8 (actin like 8)
- ALPK3 (alpha kinase 3)
- ANO3 (anoctamin 3)
- AQP5 (aquaporin 5)
- BPIFA1 (BPI fold containing family A member 1)
- BPIFB1 (BPI fold containing family B member 1)
- BPIFB4 (BPI fold containing family B member 4)
- C4BPA (complement component 4 binding protein alpha)
- CARD14 (caspase recruitment domain family member 14)
- CATSPERD (catsper channel auxiliary subunit delta)
- CCDC169 (coiled-coil domain containing 169)
- CCDC63 (coiled-coil domain containing 63)
- CDC42EP5 (CDC42 effector protein 5)
- CHRNA9 (cholinergic receptor nicotinic alpha 9 subunit)
- CLDN2 (claudin 2)
- CP (ceruloplasmin)
- CREB3L1 (cAMP responsive element binding protein 3 like 1)
- CST1 (cystatin SN)
- CST2 (cystatin SA)
- CXCL5 (C-X-C motif chemokine ligand 5)
- DMBT1 (deleted in malignant brain tumors 1)
- EIF2A (eukaryotic translation initiation factor 2A)
- FA2H (fatty acid 2-hydroxylase)
- FAM81A (family with sequence similarity 81 member A)
- FAM9B (family with sequence similarity 9 member B)
- FMO5 (flavin containing dimethylaniline monoxygenase 5)
- FSTL4 (follistatin like 4)
- GLB1L3 (galactosidase beta 1 like 3)
- GRM5 (glutamate metabotropic receptor 5)
- HAR1A (highly accelerated region 1A)
- HLA-DMB (major histocompatibility complex, class II, DM beta)
- HLA-DPB1 (major histocompatibility complex, class II, DP beta 1)
- HLA-DQA1 (major histocompatibility complex, class II, DQ alpha 1)
- HLA-DRB6 (major histocompatibility complex, class II, DR beta 6 (pseudogene))
- HORMAD1 (HORMA domain containing 1)
- HP (haptoglobin)
- HPS3 (HPS3 biogenesis of lysosomal organelles complex 2 subunit 1)
- HTR3A (5-hydroxytryptamine receptor 3A)
- HYAL1 (hyaluronidase 1)
- IL36R (interleukin 36 receptor)
- INSL4 (insulin like 4)
- LAIR2 (leukocyte associated immunoglobulin like receptor 2)
- LCOR (ligand dependent nuclear receptor corepressor)
- LGSN (lengsin, lens protein with glutamine synthetase domain)
- LINC00473 (long independently transcribed non-coding RNA 473)
- LINC00589 (long independently transcribed non-coding RNA 589)
- LOC100505658
- LOC100507297
- LOC146336
- LOC201651
- LOC283038 (uncharacterized LOC283038)
- LOC401442 (uncharacterized LOC401442)
- LRRC31 (leucine rich repeat containing 31)
- LSG1 (large 60S subunit nuclear export GTPase 1)
- MDN1 (midasin AAA ATPase 1)
- MFAP5 (microfibril associated protein 5)
- MUC5AC (mucin 5AC, oligomeric mucus/gel-forming)
- MUC5B (mucin 5B, oligomeric mucus/gel-forming)
- MUC6 (mucin 6, oligomeric mucus/gel-forming (gene/pseudogene))
- NR4A2 (nuclear receptor subfamily 4 group A member 2)
- PAK3 (p21 (RAC1) activated kinase 3)
- PAQR5 (progestin and adipoQ receptor family member 5)
- PCDHAC1 (protocadherin alpha subfamily C, 1)
- PDE10A (phosphodiesterase 10A)
- PDE3A (phosphodiesterase 3A)
- PDE7B (phosphodiesterase 7B)
- PDE8B (phosphodiesterase 8B)
- PIGO (phosphatidylinositol glycan anchor biosynthesis class O)
- PLA2R1 (phospholipase A2 receptor 1)
- PRB4 (proline rich protein BstNI subfamily 4)
- PRODH (proline dehydrogenase 1)
- RAD21-AS1 (RAD21 antisense RNA 1)
- RASGEF1A (RasGEF domain family member 1A)
- SH2D1B (SH2 domain containing 1B)
- SHISA3 (shisa family member 3)
- SLC45A3 (solute carrier family 45 member 3)
- SLC6A14 (solute carrier family 6 member 14)
- SMOX (spermine oxidase)
- SPDEF (SAM pointed domain containing ETS transcription factor)
- SRPK3 (SRSF protein kinase 3)
- ST6GALNAC1 (ST6 N-acetylgalactosaminide alpha-2,6-sialyltransferase 1)
- STK31 (serine/threonine kinase 31)
- TAS2R41 (taste 2 receptor member 41)
- TCTN3 (tectonic family member 3)
- TESC (tescalcin)
- TFF1 (trefoil factor 1)
- TFF2 (trefoil factor 2)
- TNRC18 (trinucleotide repeat containing 18)
- TNS4 (tensin 4)
- TRIM42 (tripartite motif containing 42)
- VWA7 (von Willebrand factor A domain containing 7)
- XK (X-linked Kx blood group antigen, Kell and VPS13A binding protein)

Gene set: LU65 LUNG
